microRNA set: hepoxilin biosynthetic process (GO:0051122)
Species: Homo sapiens
Database: miEAA, GO Annotations indirect mature

microRNAs (35):
hsa-miR-1293 hsa-miR-133a-3p hsa-miR-133b hsa-miR-139-3p hsa-miR-181a-5p hsa-miR-1827 hsa-miR-185-5p hsa-miR-195-5p hsa-miR-203a-3p hsa-miR-219b-3p hsa-miR-26b-5p hsa-miR-302f hsa-miR-363-5p hsa-miR-4432 hsa-miR-4483 hsa-miR-451b hsa-miR-4696 hsa-miR-4722-5p hsa-miR-4768-3p hsa-miR-513a-3p hsa-miR-6501-3p hsa-miR-6512-3p hsa-miR-665 hsa-miR-6720-5p hsa-miR-6742-3p
hsa-miR-6745 hsa-miR-6756-5p hsa-miR-6766-5p hsa-miR-6776-5p hsa-miR-6808-5p hsa-miR-6840-3p hsa-miR-6849-3p hsa-miR-6893-5p hsa-miR-92a-3p hsa-miR-940
